Organism: Homo sapiens
Source: Enrichr library Rummagene signatures
Set type: gene sets mined from supplementary tables of open-access papers
Resource: https://rummagene.com/

Labelled up (78):
NRG3, GABRB1, NCDN, SYT1, PKNOX2, GUCY1A2, NLGN1, BRMS1L, MT-ND4L, LRRC4C, CADPS, POLN, NAP1L2, NIN, HS3ST5, ERBB4, CHN1, SYN3, GALNT13, RUNX1, CNKSR2, UBASH3B, RAD18, CSMD1, KCNT2,
EPHA6, GPRC5B, HSPA1A, RGS6, TRPC5, PKP4, CAMK4, THRB, ARHGAP18, NGF, STIP1, KCNQ5, PDE4D, KSR2, RALYL, PRELID2, SLMAP, ATRNL1, PNISR, ABLIM3, TRERF1, PTPRD, SOX6, KCNQ3, SH3GL3,
MACROD2, MPHOSPH8, CCNG2, EYA1, RPS6KA5, CAMK2D, DOCK9, B3GAT2, MAGI2, PDS5A, NMT2, EDIL3, CROCC, PTMA, CADM1, SND1, MT-ND5, YWHAG, TNIK, PTPRK, CADM2, CNTN1, ARAP2, SLC8A1, UBB,
TCF4, TSPAN5, CNTN4

Gene set: PMC9710780-pone.0278155.s001.xlsx-Up-reg DEG-In-PV Chandelier
Study: PMC9710780
